Organism: Saccharomyces cerevisiae S288C
Source: Saccharomyces Genome Database phenotype annotations

Genes whose perturbation gives this phenotype (2):
- RAD1 (ssDNA endodeoxyribonuclease RAD1): null, classical genetics, sensitivity compensated by exogenous 0.2 mM GSH or 0.2 mM DTT PMID:32730711
- GSH1 (glutamate--cysteine ligase): null, classical genetics, sensitivity compensated by exogenous 0.2 mM GSH or 0.2 mM DTT PMID:32730711

Phenotype: metal resistance: decreased (aluminium trichloride)
Parent terms: is a metal resistance: decreased
